# autosomal dominant distal hereditary motor neuronopathy 12

Organism: Drosophila melanogaster
Source: Alliance of Genome Resources disease annotations
Evidence codes: IEA electronic annotation

An autosomal dominant distal hereditary motor neuronopathy that has material basis in heterozygous mutation in the REEP1 gene on 2p11.2.

Associated genes (1):
- ReepA (Receptor expression enhancing protein A): implicated via orthology, IEA based on REEP1 (Hsa)

Identifier: DOID:0111205
Synonyms: DHMN5B; DHMN VB; distal hereditary motor neuronopathy, Harding type VB; distal hereditary motor neuronopathy type 5B; distal hereditary motor neuronopathy type VB; distal hereditary motor neuropathy, Harding type VB
Parent terms: is a autosomal dominant distal hereditary motor neuronopathy
